Organism: Homo sapiens
Source: Probes & Drugs

Targets (4):
- NR2E3 (nuclear receptor subfamily 2 group E member 3): biochemical pActivity 5.46
- AMPC: biochemical pActivity 5.6
- PPARG (peroxisome proliferator activated receptor gamma): biochemical pActivity 5.38
- NCOR2 (nuclear receptor corepressor 2): biochemical pActivity 5.38

Compound: PD230232
